Organism: Mus musculus (genes given as human orthologs)
Source: Harmonizome dataset MPO Gene-Phenotype Associations
Set type: phenotype
Association: gene-phenotype associations from phenotyping studies of knockout mice
Measurement: association by various assays depending on phenotype

Genes (12):
PROX1, OCA2, LPL, BMAL1, MECP2, FSHR, SAT1, IL18, CCL13, NPY2R, RDH16, ALOX5

Set: increased total fat pad weight
greater than average weight of the fat pads (Mammalian Phenotype Ontology, MP_0008908)
Link: http://www.informatics.jax.org/searches/Phat.cgi?id=MP:0008908
